Organism: Homo sapiens
Source: MSigDB 2026.2.Hs, GO cellular component

Members (1672):
AAK1, ABCC8, ABHD17A, ABHD17B, ABHD17C, ABHD6, ABI1, ABI2, ABI3, ABL1, ABLIM1, ABLIM3, ABR, ABTB3, ACAN, ACHE, ACP1, ACP4, ACTB, ACTBL2, ACTC1, ACTG1, ACTL8, ACTN1, ACTN2,
ACTN4, ADAM10, ADAM11, ADAM22, ADAM23, ADCY1, ADCY8, ADD1, ADD2, ADD3, ADGRA1, ADGRB1, ADGRB3, ADGRL1, ADGRL2, ADGRL3, ADORA1, ADORA2A, ADORA2B, ADORA3, ADRA2A, ADRB1, ADRM1, AGAP1, AGAP3,
AGER, AGO2, AGRN, AKAP5, AKAP7, AKAP9, AKR1A1, AKT1, ALDH1A1, ALS2, AMOT, AMPH, ANK1, ANK2, ANK3, ANKS1B, ANO1, ANO6, ANP32E, ANXA9, AP1B1, AP1G1, AP1G2, AP1M1, AP1S1,
AP2A1, AP2A2, AP2B1, AP2M1, AP2S1, AP3B2, AP3D1, AP3M1, AP3M2, AP3S1, AP3S2, APBA1, APBA2, APBA3, APBB1, APBB2, APOA4, APOE, APP, APPL1, ARC, ARF1, ARF4, ARF6, ARFGAP1,
ARFGEF2, ARHGAP22, ARHGAP32, ARHGAP33, ARHGAP39, ARHGAP44, ARHGDIA, ARHGEF15, ARHGEF2, ARHGEF7, ARHGEF9, ARL6IP5, ARL8A, ARL8B, ARPC1A, ARPC2, ARPC5L, ARR3, ARRB2, ASIC1, ASIC2, ATAD1, ATCAY, ATG16L1, ATG5,
ATG7, ATG9A, ATM, ATP1A1, ATP1A2, ATP1A3, ATP1B2, ATP2A2, ATP2B1, ATP2B2, ATP2B3, ATP2B4, ATP6AP1, ATP6AP2, ATP6V0A1, ATP6V0A4, ATP6V0C, ATP6V0D1, ATP6V0E2, ATP6V1A, ATP6V1B1, ATP6V1B2, ATP6V1C1, ATP6V1D, ATP6V1E1,
ATP6V1F, ATP6V1G1, ATP6V1G2, ATP6V1G3, ATP6V1H, ATP7A, ATXN3, BAALC, BACE1, BAIAP2, BAIAP3, BCAN, BCL11A, BCL2L1, BCR, BDNF, BEGAIN, BEST1, BIN1, BLOC1S6, BLTP1, BMPR2, BNIP3, BORCS5, BRAF,
BRINP1, BRSK1, BSN, BTBD8, BTBD9, C1QA, C1QB, C1QBP, C1QC, C1QL1, C1QL2, C1QL3, C1QL4, C1QTNF3, C22orf39, C4A, C4B, C9orf72, CA10, CABP1, CABP4, CACFD1, CACNA1A, CACNA1B, CACNA1C,
CACNA1D, CACNA1E, CACNA2D1, CACNA2D3, CACNB2, CACNB4, CACNG2, CACNG3, CACNG4, CACNG5, CACNG7, CACNG8, CAD, CADM1, CADM2, CADM3, CADPS, CADPS2, CALB1, CALB2, CALCA, CALM1, CALM2, CALM3, CALN1,
CALR, CALY, CAMK1, CAMK2A, CAMK2B, CAMK2D, CAMK2G, CAMK2N1, CAMK2N2, CAMKV, CANX, CAP1, CAP2, CAPN2, CAPN5, CAPRIN1, CAPZB, CARMIL3, CASK, CASKIN1, CASP3, CASR, CAV3, CBARP, CBLN1,
CBLN2, CBLN3, CBLN4, CD2AP, CD3E, CD53, CDC42, CDH1, CDH10, CDH11, CDH15, CDH16, CDH2, CDH6, CDH8, CDHR5, CDK16, CDK5, CDK5R1, CDK5R2, CDKL5, CEP112, CEP89, CFL1, CHAT,
CHD4, CHN2, CHRD, CHRFAM7A, CHRM1, CHRM2, CHRM3, CHRM4, CHRM5, CHRNA1, CHRNA10, CHRNA2, CHRNA3, CHRNA4, CHRNA5, CHRNA6, CHRNA7, CHRNA9, CHRNB1, CHRNB2, CHRNB3, CHRNB4, CHRND, CHRNE, CHRNG,
CIB2, CLASP2, CLCN2, CLCN3, CLMP, CLN3, CLSTN1, CLSTN2, CLSTN3, CLTA, CLTB, CLTC, CLU, CNGB1, CNIH2, CNIH3, CNKSR2, CNNM2, CNR1, CNR2, CNRIP1, CNTN1, CNTN2, CNTN4, CNTN5,
CNTN6, CNTNAP1, CNTNAP2, CNTNAP3, CNTNAP3B, CNTNAP4, CNTNAP5, COL13A1, COL4A5, COLQ, COMT, COPS4, COPS5, CORO1A, CORO1B, CORO1C, CORT, CPEB1, CPEB2, CPEB3, CPEB4, CPLX1, CPLX2, CPLX3, CPLX4,
CPNE4, CPNE7, CPSF2, CPT1C, CRELD1, CRH, CRHBP, CRHR1, CRHR2, CRIPT, CRK, CRKL, CRMP1, CRTAC1, CRYAB, CSMD2, CSPG5, CTBP1, CTBP2, CTNNA2, CTNNB1, CTNND2, CTTN, CTTNBP2, CUL3,
CXADR, CYFIP1, CYFIP2, CYP46A1, DAAM1, DAB1, DACT1, DAG1, DAGLA, DAO, DAPK1, DARS1, DBH, DBNL, DCC, DDN, DENND1A, DES, DGCR8, DGKB, DGKE, DGKI, DGKQ, DGKZ, DIAPH1,
DIAPH3, DIP2A, DISC1, DIXDC1, DLG1, DLG2, DLG3, DLG4, DLG5, DLGAP1, DLGAP2, DLGAP3, DLGAP4, DMD, DMTN, DMXL2, DNAJA3, DNAJB1, DNAJC5, DNAJC6, DNM1, DNM1L, DNM2, DNM3, DNMBP,
DOC2A, DOC2B, DOCK1, DOCK10, DOCK4, DOK7, DPYSL3, DPYSL5, DRD1, DRD2, DRD3, DRD4, DRD5, DROSHA, DRP2, DSCAM, DSCAML1, DSTN, DTNA, DTNB, DTNBP1, DVL1, DVL3, DYNLL2, DYSF,
EEA1, EEF1A2, EEF2, EEF2K, EFNA2, EFNA5, EFNB1, EFNB2, EFNB3, EFR3A, EGFLAM, EGLN1, EHD1, EIF2S1, EIF2S2, EIF3A, EIF3B, EIF3D, EIF3E, EIF3F, EIF3I, EIF3L, EIF4A3, EIF4B, EIF4E,
EIF4EBP2, EIF5, EIF5B, EIF6, ELAVL1, ELFN1, ELFN2, ELK1, ELMO1, ELMOD1, EMB, ENAH, ENO2, EPB41L3, EPHA4, EPHA7, EPHB1, EPHB2, EPS15, EPS15L1, EPS8, ERBB2, ERBB3, ERBB4, ERBIN,
ERC1, ERC2, EXOC4, EZH2, F2R, FAAH, FABP5, FAIM2, FAM107A, FAM171B, FAM234B, FAM81A, FARP1, FBXL20, FBXO2, FBXO45, FCGR2B, FCHO1, FCHO2, FCHSD1, FCHSD2, FER1L5, FGB, FGF22, FGF7,
FGFR2, FILIP1, FLNA, FLOT1, FLOT2, FLRT2, FLRT3, FMR1, FRMPD2, FRMPD4, FRRS1L, FUS, FXR1, FXR2, FYN, FZD3, FZD4, FZD5, GABARAP, GABBR1, GABBR2, GABRA1, GABRA2, GABRA3, GABRA4,
GABRA5, GABRA6, GABRB1, GABRB2, GABRB3, GABRD, GABRE, GABRG1, GABRG2, GABRG3, GABRP, GABRQ, GABRR1, GABRR2, GABRR3, GAD1, GAD2, GAK, GALR3, GAP43, GDI1, GDI2, GHRH, GHRL, GHSR,
GIPC1, GIT1, GIT2, GLG1, GLRA1, GLRA2, GLRA3, GLRB, GNA11, GNA13, GNA15, GNAI2, GNAO1, GNAQ, GNAT2, GNAZ, GNB1, GNB2, GNB4, GNB5, GNG12, GNG13, GNG2, GNG3, GNG4,
GNRH1, GOPC, GOT1, GPC1, GPC2, GPC4, GPC6, GPER1, GPHN, GPM6A, GPR151, GPR158, GPR176, GPR179, GPR37, GPR50, GRAP, GRIA1, GRIA2, GRIA3, GRIA4, GRID1, GRID2, GRID2IP, GRIK1,
GRIK2, GRIK3, GRIK4, GRIK5, GRIN1, GRIN2A, GRIN2B, GRIN2C, GRIN2D, GRIN3A, GRIN3B, GRIP1, GRIP2, GRIPAP1, GRK2, GRK3, GRM1, GRM2, GRM3, GRM4, GRM5, GRM6, GRM7, GRN, GSG1L,
GSK3A, GSK3B, GUCY1A1, GUCY1B1, HAP1, HAPLN1, HAPLN2, HAPLN3, HAPLN4, HCN1, HCRT, HCRTR1, HCRTR2, HIP1, HIP1R, HNRNPA0, HNRNPA1, HNRNPD, HNRNPF, HNRNPL, HNRNPLL, HNRNPUL1, HNRNPUL2, HOMER1, HOMER2,
HOMER3, HPCA, HRAS, HRH1, HRH2, HRH3, HRH4, HSPG2, HTR1A, HTR1B, HTR1D, HTR1E, HTR1F, HTR2A, HTR2B, HTR2C, HTR3A, HTR3B, HTR3C, HTR3D, HTR3E, HTR4, HTR5A, HTR6, HTR7,
HTT, ICA1, ICAM5, IGF1, IGF2BP1, IGSF11, IGSF21, IGSF3, IGSF8, IGSF9, IGSF9B, IL1RAP, IL1RAPL1, IL1RAPL2, IL31RA, INA, INPP4A, INSYN1, INSYN2A, IQSEC1, IQSEC2, IQSEC3, ITGA2, ITGA3, ITGA5,
ITGB1, ITGB3, ITPKA, ITPR1, ITSN1, ITSN2, JAK2, KALRN, KCNA1, KCNA2, KCNA4, KCNA6, KCNAB2, KCNB1, KCNC1, KCNC2, KCNC3, KCNC4, KCND1, KCND2, KCND3, KCNH1, KCNIP1, KCNIP2, KCNJ2,
KCNJ3, KCNJ4, KCNJ8, KCNJ9, KCNK1, KCNK2, KCNK3, KCNK9, KCNMA1, KCNMB1, KCNMB4, KCNN1, KCNN2, KCNQ2, KCNQ3, KCNT1, KCTD12, KCTD16, KCTD8, KIDINS220, KIF1A, KIF1B, KIF21A, KIF2A, KIF3B,
KIF5A, KIF5B, KIF5C, KIFAP3, KIRREL3, KLHL17, KPNA1, KPTN, LAMA1, LAMA2, LAMA3, LAMA4, LAMA5, LAMB2, LAMP1, LAMP5, LARGE1, LASP1, LATS1, LGI1, LGI3, LHFPL4, LIMK1, LIN7A, LIN7B,
LIN7C, LNX1, LPAR1, LPAR2, LPAR3, LRFN1, LRFN2, LRFN3, LRFN4, LRFN5, LRIT1, LRP1, LRP4, LRP6, LRRC4, LRRC4B, LRRC4C, LRRC7, LRRK2, LRRTM1, LRRTM2, LRRTM3, LRRTM4, LY6E, LY6G6D,
LY6H, LY6S, LYN, LYNX1, LYPD1, LYPD6, LZTS1, LZTS3, MACO1, MAF1, MAGEE1, MAGI2, MAP1A, MAP1B, MAP1LC3A, MAP1S, MAP2, MAP2K1, MAP3K7, MAPK1, MAPK3, MAPK8, MAPK8IP1, MAPK8IP2, MAPK9,
MAPRE3, MAPT, MARK1, MBP, MCTP1, MCTP2, MDGA1, MDM2, MECP2, MEF2C, MET, METTL5, MFF, MIB1, MICAL1, MINK1, MKLN1, MLF2, MME, MOB4, MPDZ, MPP2, MPP4, MPST, MPZ,
MT3, MTMR2, MTNR1B, MUSK, MX1, MX2, MYCBPAP, MYH10, MYH9, MYL7, MYLK, MYO18A, MYO6, MYO7A, MYO9A, MYO9B, MYOF, MYRIP, NAE1, NAPA, NAPB, NAPEPLD, NCAM2, NCAN, NCDN,
NCK2, NCKAP1, NCKIPSD, NCS1, NCSTN, NDE1, NDEL1, NDFIP1, NDUFS7, NECAB2, NECAP1, NECTIN1, NECTIN3, NEDD4, NEDD8, NEFH, NEFL, NEFM, NEGR1, NETO1, NETO2, NEURL1, NGEF, NGF, NGFR,
NINJ1, NIPSNAP1, NLGN1, NLGN2, NLGN3, NLGN4X, NLGN4Y, NMNAT2, NMU, NOG, NOS1, NOS1AP, NOTCH1, NPAS4, NPBWR1, NPFF, NPHP4, NPPA, NPR2, NPTN, NPTX1, NPTX2, NPTXR, NPY, NPY5R,
NQO1, NR1D1, NR3C1, NRG1, NRG3, NRGN, NRN1, NRP1, NRP2, NRXN1, NRXN2, NRXN3, NSF, NSG1, NSG2, NSMF, NTF3, NTF4, NTM, NTN1, NTNG1, NTNG2, NTRK2, NTS, NTSR1,
NUDT3, NUFIP1, NUMB, NUMBL, NWD2, NXPH1, NXPH2, NXPH3, NXPH4, NYX, OGT, OLFM1, OLFM2, OLFM3, OMP, OPCML, OPHN1, OPRD1, OPRK1, OPRL1, OPRM1, OSBPL2, OTOF, OXT, P2RX1,
P2RX2, P2RX3, P2RX4, P2RX5, P2RX6, P2RX7, P2RY1, PACSIN1, PACSIN2, PAFAH1B1, PAK2, PAK5, PAK6, PALLD, PALM, PALMD, PARK7, PCBP1, PCDH15, PCDH17, PCDH7, PCDH8, PCDH9, PCDHB10, PCDHB11,
PCDHB13, PCDHB14, PCDHB16, PCDHB2, PCDHB3, PCDHB4, PCDHB5, PCDHB6, PCDHB9, PCLO, PDE10A, PDE2A, PDE7B, PDLIM4, PDLIM5, PDPK1, PDXP, PDYN, PDZD11, PDZRN3, PENK, PFN1, PFN2, PGRMC1, PGRMC2,
PHACTR1, PHAF1, PHF24, PI4K2A, PIAS1, PIAS3, PICALM, PICK1, PIK3C3, PIN1, PIP5K1C, PJA2, PKP4, PLAA, PLAT, PLCB1, PLCB3, PLCXD3, PLD1, PLD2, PLEKHA5, PLP1, PLPPR4, PLS3, PLXNA1,
PLXNA4, PLXNB1, PLXNC1, PLXND1, PMCH, PMCHL2, PMP22, PNISR, PNKD, PNOC, POSTN, POTEE, POTEF, POTEI, POTEJ, POTEKP, PPA2, PPFIA1, PPFIA2, PPFIA3, PPFIA4, PPFIBP1, PPFIBP2, PPM1H, PPP1CA,
PPP1CC, PPP1R9A, PPP1R9B, PPP2CA, PPP2R1B, PPP2R2A, PPP3CA, PPP3CB, PPP3CC, PPP3R1, PPT1, PRAF2, PRICKLE1, PRICKLE2, PRIMA1, PRKACA, PRKAR1A, PRKAR1B, PRKAR2A, PRKAR2B, PRKCB, PRKCG, PRKCI, PRKN, PRNP,
PRR12, PRR7, PRRT1, PRRT2, PRSS12, PRUNE2, PSCA, PSD, PSD3, PSEN1, PSEN2, PSENEN, PSMA1, PSMA2, PSMA3, PSMA4, PSMA5, PSMA6, PSMA7, PSMB1, PSMB2, PSMB3, PSMB4, PSMB5, PSMB6,
PSMB7, PSMC1, PSMC2, PSMC3, PSMC4, PSMC5, PSMC6, PSMD1, PSMD11, PSMD12, PSMD13, PSMD14, PSMD2, PSMD3, PSMD4, PSMD6, PSMD7, PSMD8, PTCH1, PTCHD1, PTEN, PTK2B, PTN, PTPN1, PTPRC,
PTPRD, PTPRN, PTPRN2, PTPRO, PTPRS, PUM2, PURA, PVALB, QKI, RAB11A, RAB11B, RAB11FIP3, RAB17, RAB21, RAB26, RAB27B, RAB33B, RAB3A, RAB3B, RAB3C, RAB3D, RAB3GAP1, RAB3GAP2, RAB4A, RAB5A,
RAB5B, RAB5C, RAB8A, RAB8B, RABAC1, RABEP1, RABGEF1, RAC1, RAC3, RAD51, RALA, RANBP6, RAP1A, RAP1B, RAP2A, RAPGEF2, RAPGEF4, RAPSN, RASD2, RASGRF2, RASGRP2, RELA, RELB, RGS10, RGS12,
RGS14, RGS17, RGS7, RGS7BP, RGS8, RGS9, RHEB, RHOA, RHOB, RHOG, RIC3, RIMBP2, RIMS1, RIMS2, RIMS3, RIMS4, RIT2, RMDN3, RNF10, RNF112, RNF216, ROCK1, ROGDI, ROR1, RPH3A,
RPH3AL, RPL10A, RPL12, RPL13, RPL13A, RPL14, RPL15, RPL18A, RPL19, RPL22, RPL23, RPL23A, RPL24, RPL27, RPL28, RPL30, RPL31, RPL32, RPL34, RPL35A, RPL37, RPL38, RPL6, RPL7, RPL7A,
RPL8, RPLP0, RPS10, RPS11, RPS13, RPS14, RPS15A, RPS16, RPS17, RPS18, RPS19, RPS21, RPS23, RPS25, RPS27, RPS27A, RPS28, RPS3, RPS3A, RPS4X, RPS5, RPS6KA1, RPS6KA2, RPS6KA3, RPS6KA4,
RPS6KB1, RPS7, RPS9, RS1, RTN1, RTN2, RTN3, RTN4, RTN4R, RUSC1, S1PR1, S1PR2, S1PR3, S1PR4, S1PR5, SACM1L, SAMD14, SAMD4A, SARM1, SCAMP1, SCAMP5, SCGN, SCN10A, SCN2B, SCN9A,
SCRIB, SCRN1, SDCBP, SDK1, SDK2, SEM1, SEMA3A, SEMA3F, SEMA4B, SEMA4C, SEMA4D, SEMA4F, SEMA7A, SENP1, SENP5, SENP7, SEPTIN1, SEPTIN11, SEPTIN2, SEPTIN3, SEPTIN4, SEPTIN5, SEPTIN6, SEPTIN8, SERPINE2,
SEZ6, SGCA, SGCB, SGCD, SGCE, SGCG, SGCZ, SH2D5, SH3GL1, SH3GL2, SH3GL3, SH3KBP1, SHANK1, SHANK2, SHANK3, SHARPIN, SHC4, SHISA6, SHISA7, SHISA8, SHISA9, SHROOM4, SIGMAR1, SIPA1L1, SIPA1L2,
SIPA1L3, SLC12A5, SLC16A1, SLC16A7, SLC17A5, SLC17A6, SLC17A7, SLC17A8, SLC18A1, SLC18A2, SLC18A3, SLC18B1, SLC1A1, SLC1A2, SLC1A3, SLC1A4, SLC1A6, SLC1A7, SLC22A1, SLC22A2, SLC22A3, SLC29A1, SLC29A4, SLC2A1, SLC2A4,
SLC2A8, SLC30A1, SLC30A3, SLC32A1, SLC35D3, SLC35F1, SLC35G2, SLC38A6, SLC39A3, SLC3A2, SLC40A1, SLC4A10, SLC4A8, SLC5A7, SLC6A1, SLC6A11, SLC6A12, SLC6A13, SLC6A17, SLC6A2, SLC6A20, SLC6A3, SLC6A4, SLC6A5, SLC6A6,
SLC6A7, SLC6A9, SLC8A1, SLC8A2, SLC8A3, SLC9A5, SLC9B2, SLITRK1, SLITRK2, SLITRK3, SLITRK4, SLITRK5, SLURP2, SMCR8, SNAP23, SNAP25, SNAP29, SNAP47, SNAP91, SNAPIN, SNCA, SNCAIP, SNCB, SNCG, SNPH,
SNTA1, SNTB1, SNTB2, SNTG1, SNX14, SNX27, SNX4, SNX6, SNX9, SORBS2, SORCS2, SORCS3, SORT1, SOS1, SPARCL1, SPG11, SPHK1, SPOCK1, SPTB, SPTBN1, SPTBN2, SQSTM1, SRCIN1, SRGAP2, SRGAP2B,
SRGAP2C, SRGAP3, SRPK2, SRPX2, SRSF10, SSH1, SSPN, SST, STAC3, STAT3, STAU1, STAU2, STK38, STON1, STON2, STRN, STRN3, STRN4, STX10, STX11, STX12, STX16, STX19, STX1A, STX1B,
STX2, STX3, STX4, STX6, STX7, STXBP1, STXBP2, STXBP3, STXBP5, SUMO3, SUSD4, SV2A, SV2B, SV2C, SVOP, SWAP70, SYAP1, SYDE1, SYDE2, SYN1, SYN2, SYN3, SYNC, SYNDIG1, SYNE1,
SYNGAP1, SYNGR1, SYNGR2, SYNGR3, SYNGR4, SYNJ1, SYNJ2, SYNPO, SYNPR, SYP, SYPL1, SYPL2, SYT1, SYT10, SYT11, SYT12, SYT13, SYT17, SYT2, SYT3, SYT4, SYT5, SYT6, SYT7, SYT8,
SYT9, TACR1, TACR3, TAFA4, TAGLN3, TAMALIN, TANC1, TANC2, TBC1D24, TDRD1, TDRD5, TENM1, TENM2, TENM3, TENM4, TFRC, TH, THY1, TIAM1, TIAM2, TLN2, TM9SF2, TMED9, TMEM108, TMEM163,
TMEM230, TMEM240, TMUB1, TNIK, TNN, TNR, TOR1A, TPBG, TPD52, TPPP, TPRG1L, TRAF6, TRAPPC4, TRIM47, TRIM9, TRIO, TRIP4, TRPC5, TRPV1, TSC2, TSC22D4, TSNARE1, TSPOAP1, TTYH1, TUBA1A,
TULP1, UBE2I, UBE2M, UBE3A, UBE3B, UCN, UCN3, UNC119, UNC13A, UNC13B, UNC13C, UNC5C, USH1C, USH2A, USP14, USP46, USP50, USP6, USP8, UTRN, UTS2, VAC14, VAMP1, VAMP2, VAMP3,
VAMP4, VAMP7, VANGL2, VAPB, VASP, VCAN, VCP, VGF, VPS16, VPS18, VPS26B, VPS35, VPS45, VPS52, VPS54, VTI1A, VTI1B, VWC2, VWC2L, WASF1, WASF2, WASF3, WASL, WDR1, WFS1,
WHRN, WNT3A, WNT5A, WNT7A, YBX1, YBX3, YWHAG, YWHAH, YWHAQ, YWHAZ, ZC4H2, ZDHHC12, ZDHHC15, ZDHHC17, ZDHHC2, ZDHHC5, ZDHHC8, ZMYND19, ZMYND8, ZNF804A, ZNRF1, ZNRF2

Set: GOCC_SYNAPSE
synapse
Exact source: GO:0045202
